Jatropha curcas: curated Gene Ontology annotations
Source: UniProt-GOA
Evidence codes: IDA direct assay

defense response to Gram-negative bacterium (biological process, GO:0050829)
- C0HJF7 (Trypsin inhibitor 1): involved in, IDA PMID:24523715

defense response to Gram-positive bacterium (biological process, GO:0050830)
- C0HJF7: involved in, IDA PMID:24523715

negative regulation of endopeptidase activity (biological process, GO:0010951)
- C0HJF7: involved in, IDA PMID:24523715

serine-type endopeptidase inhibitor activity (molecular function, GO:0004867)
- C0HJF7: enables, IDA PMID:24523715
